StemCell_Weber05_18genes
Homo sapiens, GeneSigDB

Table 1 Genes identi?ed as hypermethylated in SW48 cancer cells The residual value describes the difference in methylation enrichment as measured on the CpG island array. It is calculated by subtracting the log2 ratio in SW48 cells from that in fibroblasts or normal colon mucosa. The last column indicates the position of the CpG island clone in the gene. Targets highlighted with an asterisk (*) were confirmed by single-gene PCR analysis (Fig. 6a).

Tissue: Stem Cell
Study organism: Human
Platform: Custom cDNA Array
Source paper: PMID 16007088, Table11

Genes (18):
- ADAM12 (ADAM metallopeptidase domain 12)
- ALX4 (ALX homeobox 4)
- C1orf53 (chromosome 1 open reading frame 53)
- CDCA2 (cell division cycle associated 2)
- DAP (death associated protein)
- FOXF1 (forkhead box F1)
- GATA3 (GATA binding protein 3)
- PAX6 (paired box 6)
- RASL11A (RAS like family 11 member A)
- RPS27L (ribosomal protein S27 like)
- SHH (sonic hedgehog signaling molecule)
- SIAH3 (siah E3 ubiquitin protein ligase family member 3)
- TGFB2 (transforming growth factor beta 2)
- TTC23L (tetratricopeptide repeat domain 23 like)
- WSCD2 (WSC domain sialate O sulfotransferase 2)
- WWTR1 (WW domain containing transcription regulator 1)
- ZNF566 (zinc finger protein 566)
- ZNF677 (zinc finger protein 677)
